ATRIP
Homo sapiens, Harmonizome dataset NURSA Protein-Protein Interactions

ATR interacting protein. This gene encodes an essential component of the DNA damage checkpoint. The encoded protein binds to single-stranded DNA coated with replication protein A. The protein also interacts with the ataxia telangiectasia and Rad3 related protein kinase, resulting in its accumulation at intranuclear foci induced by DNA damage. Multiple transcript variants encoding different isoforms have been found for this gene. [provided by RefSeq, Aug 2012] (NCBI Entrez Gene Database, 84126)

Link: http://www.ncbi.nlm.nih.gov/gene/84126
Set type: interacting protein
Association: protein-protein associations by co-occurrence of proteins in complexes recovered using IP-MS
Measurement: protein complex by immuno-precipitation followed by mass spectrometry

Genes (1):
ATR
